# Dubin-Johnson syndrome ORPHA:234

Organism: Homo sapiens
Source: Enrichr library Orphanet Augmented 2021
Set type: genes associated with a disease
Resource: http://www.orphadata.org/

Genes (101):
- A1CF (APOBEC1 complementation factor)
- AADAC (arylacetamide deacetylase)
- ABCC2 (ATP binding cassette subfamily C member 2)
- ABCG5 (ATP binding cassette subfamily G member 5)
- ABCG8 (ATP binding cassette subfamily G member 8)
- AFM (afamin)
- AGXT (alanine--glyoxylate aminotransferase)
- AGXT2 (alanine--glyoxylate aminotransferase 2)
- AHSG (alpha 2-HS glycoprotein)
- AKR1B10 (aldo-keto reductase family 1 member B10)
- AKR1C4 (aldo-keto reductase family 1 member C4)
- ALB (albumin)
- AMBP (alpha-1-microglobulin/bikunin precursor)
- APOA2 (apolipoprotein A2)
- APOA4 (apolipoprotein A4)
- APOA5 (apolipoprotein A5)
- APOC3 (apolipoprotein C3)
- APOH (apolipoprotein H)
- APOM (apolipoprotein M)
- BAAT (bile acid-CoA:amino acid N-acyltransferase)
- C4BPA (complement component 4 binding protein alpha)
- C5 (complement C5)
- C8A (complement C8 alpha chain)
- C8B (complement C8 beta chain)
- C8G (complement C8 gamma chain)
- CFHR2 (complement factor H related 2)
- CLDN2 (claudin 2)
- CPB2 (carboxypeptidase B2)
- CPN1 (carboxypeptidase N subunit 1)
- CREB3L3 (cAMP responsive element binding protein 3 like 3)
- CYP3A4 (cytochrome P450 family 3 subfamily A member 4)
- CYP4F2 (cytochrome P450 family 4 subfamily F member 2)
- ENPP7 (ectonucleotide pyrophosphatase/phosphodiesterase 7)
- F11 (coagulation factor XI)
- F13B (coagulation factor XIII B chain)
- F2 (coagulation factor II, thrombin)
- F9 (coagulation factor IX)
- FABP1 (fatty acid binding protein 1)
- FGA (fibrinogen alpha chain)
- FGB (fibrinogen beta chain)
- FGG (fibrinogen gamma chain)
- FGL1 (fibrinogen like 1)
- G6PC1 (glucose-6-phosphatase catalytic subunit 1)
- HAO1 (hydroxyacid oxidase 1)
- HGD (homogentisate 1,2-dioxygenase)
- HKDC1 (hexokinase domain containing 1)
- HNF1A (HNF1 homeobox A)
- HNF4A (hepatocyte nuclear factor 4 alpha)
- HPD (4-hydroxyphenylpyruvate dioxygenase)
- IGFBP1 (insulin like growth factor binding protein 1)
- IGSF23 (immunoglobulin superfamily member 23)
- ITIH1 (inter-alpha-trypsin inhibitor heavy chain 1)
- ITIH2 (inter-alpha-trypsin inhibitor heavy chain 2)
- KNG1 (kininogen 1)
- LEAP2 (liver enriched antimicrobial peptide 2)
- MBL2 (mannose binding lectin 2)
- MST1P2 (macrophage stimulating 1 pseudogene 2)
- NANOGP6 (Nanog homeobox pseudogene 6)
- NR0B2 (nuclear receptor subfamily 0 group B member 2)
- NR1H4 (nuclear receptor subfamily 1 group H member 4)
- OIT3 (oncoprotein induced transcript 3)
- ORM1 (orosomucoid 1)
- ORM2 (orosomucoid 2)
- PDZK1 (PDZ domain containing 1)
- PLA2G12B (phospholipase A2 group XIIB)
- PLG (plasminogen)
- PON1 (paraoxonase 1)
- PROC (protein C, inactivator of coagulation factors Va and VIIIa)
- PRODH2 (proline dehydrogenase 2)
- PROZ (protein Z, vitamin K dependent plasma glycoprotein)
- RBP5 (retinol binding protein 5)
- SAA4 (serum amyloid A4, constitutive)
- SERPINA11 (serpin family A member 11)
- SERPINA4 (serpin family A member 4)
- SERPINA6 (serpin family A member 6)
- SERPINA7 (serpin family A member 7)
- SERPINC1 (serpin family C member 1)
- SERPINF2 (serpin family F member 2)
- SLC17A1 (solute carrier family 17 member 1)
- SLC17A2 (solute carrier family 17 member 2)
- SLC17A3 (solute carrier family 17 member 3)
- SLC22A1 (solute carrier family 22 member 1)
- SLC23A1 (solute carrier family 23 member 1)
- SLC25A47 (solute carrier family 25 member 47)
- SLC28A1 (solute carrier family 28 member 1)
- SLC2A2 (solute carrier family 2 member 2)
- SLC39A5 (solute carrier family 39 member 5)
- SLCO1B1 (solute carrier organic anion transporter family member 1B1)
- SLCO1B3 (solute carrier organic anion transporter family member 1B3)
- SMLR1 (small leucine rich protein 1)
- SULT2A1 (sulfotransferase family 2A member 1)
- TM4SF4 (transmembrane 4 L six family member 4)
- TM4SF5 (transmembrane 4 L six family member 5)
- UGT1A2P (UDP glucuronosyltransferase family 1 member A2, pseudogene)
- UGT1A3 (UDP glucuronosyltransferase family 1 member A3)
- UGT1A4 (UDP glucuronosyltransferase family 1 member A4)
- UGT1A9 (UDP glucuronosyltransferase family 1 member A9)
- UGT2A3 (UDP glucuronosyltransferase family 2 member A3)
- UGT2B10 (UDP glucuronosyltransferase family 2 member B10)
- UGT2B27P (UDP glucuronosyltransferase family 2 member B27, pseudogene)
- VTN (vitronectin)
